cellular response to nitric oxide
Homo sapiens, miEAA, miRPathDB GO Biological process mature

microRNAs (6):
- hsa-miR-106b-3p
- hsa-miR-132-3p
- hsa-miR-200c-3p
- hsa-miR-223-3p
- hsa-miR-29a-3p
- hsa-miR-9-3p
